Organism: Candida tropicalis MYA-3404
Source: Gene Ontology annotations
Aspect: biological process
Evidence codes: IEA electronic annotation

Genes annotated directly: acts upstream of or within, IEA (428):
AAF1, ACE2, ADA2, ADE5,7, ADR1, AFT2, AGE3, AHR1, ALO1, ALT1, APM1, ARC40, ARF2, ARG81, ARG83, ARL1, ARP2, ARV1, ASC1, ASG1, ASH1, ASK1, BAS1, BCR1, BCY1,
BEM1, BIG1, BMH1, BMT8, BNA4, BNI1, BNI4, BRE1, BRG1, CAS4, CAS5, CAT1, CBK1, CCC1, CCN1, CCT8, CDC19, CDC24, CDC39, CDC4, CDC42, CDC5, CDC53, CDC73, CDS1,
CEK1, CEK2, CHA1, CHK1, CHO1, CHS7, CHT1, CHT2, CLA4, CLB2, CLB4, CLN3, CMP1, CPH1, CPH2, CPP1, CRK1, CRZ1, CSC25, CSH3, CSI2, CSR1, CST20, CTA4, CTA9,
CTM1, CTN3, CTRG_00151, CTRG_00322, CTRG_00600, CTRG_00775, CTRG_00949, CTRG_01094, CTRG_01371, CTRG_01413, CTRG_01548, CTRG_01555, CTRG_01783, CTRG_02226, CTRG_02365, CTRG_02408, CTRG_02518, CTRG_02535, CTRG_02554, CTRG_02659, CTRG_02821, CTRG_03139, CTRG_03152, CTRG_03167, CTRG_03204,
CTRG_03210, CTRG_03278, CTRG_03523, CTRG_03680, CTRG_03695, CTRG_03885, CTRG_04074, CTRG_04096, CTRG_04408, CTRG_05102, CTRG_05118, CTRG_05175, CTRG_05438, CTRG_05490, CTRG_05585, CTRG_05638, CTRG_05905, CTRG_06220, CTRG_06225, CUP9, CWH41, CWT1, CYC1, CYR1, CZF1,
DAC1, DAD1, DAD2, DAD3, DAM1, DCK1, DCK2, DDR48, DFG16, DFG5, DIP2, DOA1, DPB4, DRG1, DSE1, DUO1, ECI1, ECM25, ECM29, ECM4, EDC3, END3, ENO1, ERG1, ERG13,
ERG3, ERG5, ESC4, ESS1, FAB1, FCR1, FCY2, FGR10, FGR12, FGR15, FGR16, FGR2, FGR23, FGR27, FGR29, FGR3, FGR32, FGR34, FGR39, FGR41, FGR43, FGR44, FGR47, FKH2, FLO8,
GAL10, GAP1, GCN2, GCN4, GDA1, GIN4, GLN3, GOA1, GPA2, GPI19, GPI7, GPR1, GRF10, GUP1, GZF3, HAP5, HDA1, HEX3, HGC1, HGT12, HGT4, HMS1, HOG1, HOS2, HSK3,
HSL1, HSP90, HST3, HST7, HSX11, HXK1, HYM1, IAH1, INP51, INT1, IPT1, IRS4, ISW2, KAR3, KEL1, KEM1, KEX2, KIC1, KIP4, KRE5, LIG4, LMO1, LPD1, MAL2, MCM1,
MDS3, MEP2, MFG1, MHP1, MKC1, MNN2, MNN9, MNS1, MNT1, MNT2, MOB2, MP65, MRP2, MSB2, MSS11, MTS1, MTW1, MYO2, MYO5, NAG1, NBN1, NCS2, NDH51, NDT80, NIK1,
NOC2, NOP5, NOT3, NOT4, NOT5, NRG1, NUP85, OCH1, OLE1, OSH3, PBS2, PDE1, PDE2, PDX1, PEP7, PEP8, PES1, PGA1, PGA13, PGA26, PGA59, PHHB, PHO4, PHO81, PHO85,
PHR1, PIN4, PIR32, PKH3, PLC1, PLC2, PLD1, PMR1, PMT1, PMT4, PMT6, POB3, POL32, POP2, PPR1, PSD1, PTC1, PTC8, RAD51, RAD52, RAD53, RAD6, RAP1, RAS1, RAS2,
RAV2, RBD1, RBF1, RBR1, RCA1, RCK2, RDI1, RFG1, RFX2, RGD1, RGT1, RHB1, RIM101, RIM13, RIM20, RIM21, RIM8, RIM9, RNR1, ROB1, ROT2, RPB4, RPL16A, RSR1, RTT109,
RVS161, SCH9, SEC2, SEC3, SEF1, SET1, SET3, SFL1, SFL2, SGS1, SHA3, SHE3, SHP1, SIN3, SIT4, SKN7, SKO1, SLA2, SMC5, SNF1, SNF2, SNF4, SNF5, SNF7, SNQ2,
SNT1, SOG2, SPA2, SPC19, SPC34, SPT3, SPT5, SPT6, SRB9, SRV2, SSB1, SSK1, SSU81, SSY1, STD1, STE13, STE23, STN1, STP2, STP4, SUN41, SUR7, SUV3, SWI1, TAC1,
TCC1, TEA1, TEC1, TEN1, TFG1, TOP2, TPI1, TPK1, TPK2, TPS1, TPS2, TRX1, TSC2, TYE7, UBI4, UBR1, UGA32, UME6, URA3, VAC7, VAC8, VAM3, VID27, VMA7, VPS1,
VPS11, VPS16, VPS20, VPS21, VPS22, VPS23, VPS28, VPS34, VPS36, VPS4, VPS41, VPS52, VRP1, WAL1, WOR2, YAK1, YKT6, YPT72, YTA6, YTM1, YVH1, ZCF11, ZCF14, ZCF17, ZCF18,
ZCF27, ZCF29, ZCF3

Further genes annotated to more specific terms (205):
ABG1, ACT1, ADH1, APM4, ATG1, BCK1, BEM3, BUB2, BUD2, BUD31, BUD6, CCH1, CDC10, CDC11, CDC14, CDC28, CEF1, CFL11, CHS3, CKA2, CKB1, CKB2, CMD1, CNB1, CTRG_00085,
CTRG_00131, CTRG_00451, CTRG_00478, CTRG_00551, CTRG_00651, CTRG_00706, CTRG_00847, CTRG_00903, CTRG_00981, CTRG_01091, CTRG_01231, CTRG_01350, CTRG_01370, CTRG_01393, CTRG_01437, CTRG_01442, CTRG_01558, CTRG_01581, CTRG_01704, CTRG_01728, CTRG_01752, CTRG_01791, CTRG_01915, CTRG_02089, CTRG_02207,
CTRG_02311, CTRG_02355, CTRG_02372, CTRG_02473, CTRG_02640, CTRG_02770, CTRG_02827, CTRG_02952, CTRG_02990, CTRG_03003, CTRG_03079, CTRG_03141, CTRG_03150, CTRG_03218, CTRG_03391, CTRG_03419, CTRG_03455, CTRG_03731, CTRG_03786, CTRG_03803, CTRG_03808, CTRG_03855, CTRG_03949, CTRG_04279, CTRG_04349,
CTRG_04539, CTRG_04767, CTRG_04850, CTRG_04974, CTRG_05004, CTRG_05220, CTRG_05433, CTRG_05447, CTRG_05461, CTRG_05586, CTRG_05612, CTRG_05694, CTRG_05775, CTRG_05778, CTRG_05794, CTRG_05904, CTRG_05983, CTRG_06062, CTRG_06067, CTRG_06117, CUP5, CYC3, DAL81, DBF2, DFI1,
DHH1, ECM22, ECM7, EFH1, ERG24, ESA1, EXM2, GCN5, GCR3, GDT1, GFA1, GIR2, GLE1, GRR1, GYP1, HAC1, HAL9, HIR1, HMO1, HPC2, HSP21, IFU5, IRE1, KRE9, LAC1,
LAG1, LSM6, LYS14, MAC1, MCU1, MDM10, MDM34, MEC1, MED20, MID1, MIR1, MSS4, NAP1, NBP2, NPL3, PCL1, PFY1, PHO84, PIKA, PMT2, PPG1, PRK1, PRP42, PRP45, PRP8,
PRR2, PSD2, PUT1, PUT2, PUT3, RAC1, RAD9, RAX2, RGA2, RHO3, RIM11, RIX7, RVS167, SAC1, SAC6, SEC15, SEC9, SEP7, SGT1, SLA1, SLK19, SLN1, SLR1, SMD2, SMD3,
SMT3, SMX4, SNP3, SNU114, SOH1, SOK1, SRR1, SSK2, SSO2, STB5, STE11, STP1, STT4, SWE1, TAF14, TOP1, USO5, UTR2, VPS51, VRG4, WOR1, YCK2, YVC1, ZCF10, ZCF13,
ZCF16, ZCF30, ZCF39, ZCF5, ZCF8

GO term: filamentous growth
The process in which a multicellular organism, a unicellular organism or a group of unicellular organisms grow in a threadlike, filamentous shape.
Identifier: GO:0030447
Parent terms: is a growth
Child terms with annotated genes: signal transduction involved in filamentous growth (9); hyphal growth (93); filamentous growth of a unicellular organism (83); filamentous growth of a population of unicellular organisms (416)
